Disease: bilateral optic nerve hypoplasia
Species: Rattus norvegicus
Database: Alliance of Genome Resources disease annotations
Description: An optic nerve disease characterized by isolated optic nerve hypoplasia or aplasia that has material basis in heterozygous mutation in the PAX6 gene on chromosome 11p13.
Identifier: DOID:0111531
Synonyms: familial bilateral optic nerve hypoplasia; ISOLATED OPTIC NERVE HYPOPLASIA; isolated optic nerve hypoplasia/aplasia; ONH
Parent terms: is a autosomal dominant disease; is a septooptic dysplasia; is a optic nerve disease
Evidence codes: IEA electronic annotation

Associated genes (1):
- Pax6 (paired box 6): implicated via orthology, IEA based on PAX6 (Hsa)
